# Idiopathic Premature Ovarian Failure

Organism: Homo sapiens
Source: Harmonizome dataset DisGeNET Gene-Disease Associations
Set type: disease
Association: gene-disease associations curated from genetic association studies
Measurement: genetic association by data aggregation from genome-wide association and other genetic association studies

disease cluster belonging to disease group reproduction (Genetic Association Database)

Genes (11):
ADIPOQ FOXL2 ESR1 FIGLA FST GALT FMR1 TGFBR3 CITED2 INHA FOXE1

Link: https://www.disgenet.org/browser/0/1/0/C4303510
